antigen processing and presentation
Rattus norvegicus, Gene Ontology annotations

The process in which an antigen-presenting cell expresses antigen (peptide or lipid) on its cell surface in association with an MHC protein complex.

Identifier: GO:0019882
Synonyms: antigen presentation; antigen processing
Parent terms: is a immune system process
Child terms with annotated genes: B cell antigen processing and presentation (1); T cell antigen processing and presentation (5); dendritic cell antigen processing and presentation (7); antigen processing and presentation via MHC class Ib (20); antigen processing and presentation of peptide or polysaccharide antigen via MHC class II (24); antigen processing and presentation following phagocytosis (1); antigen processing and presentation of endogenous antigen (23); antigen processing and presentation of exogenous antigen (40); antigen processing and presentation of peptide antigen (54)
Aspect: biological process
Evidence codes: IBA biological aspect of ancestor; IEA electronic annotation; ISO sequence orthology; NAS non-traceable author statement; TAS traceable author statement

Genes annotated directly (7):
- Cd74 (CD74 molecule): acts upstream of or within, ISO | involved in, IEA; IBA
- Erap1 (endoplasmic reticulum aminopeptidase 1): involved in, TAS PMID:12436109
- Psmb8 (proteasome 20S subunit beta 8): acts upstream of or within, ISO | involved in, NAS PMID:1451788
- Rab33a (RAB33A, member RAS oncogene family): involved in, IEA; ISO
- Rab5b (RAB5B, member RAS oncogene family): involved in, IEA; ISO
- Rab8b (RAB8B, member RAS oncogene family): involved in, IEA; ISO
- Wdfy4 (WDFY family member 4): acts upstream of or within, ISO | involved in, IBA

Genes annotated directly: involved in, IEA (21):
- RT1-CE11 (RT1 class I, locus CE11)
- RT1-CE12 (RT1 class I, locus CE12)
- RT1-CE4 (RT1 class I, locus CE4)
- RT1-Db1 (RT1 class II, locus Db1)
- RT1-T24-4 (RT1 class I, locus T24, gene 4)
- RT1-L3 (RT1 class Ib, locus L3)
- RT1-CE3 (RT1 class I, locus CE3)
- RT1-A (RT1 class I, locus A)
- RT1-Db2 (RT1 class II, locus Db2)
- LOC688090 (similar to RT1 class II histocompatibility antigen, B-1 beta chain precursor (RT1.B-beta(1)))
- RT1-A3 (RT1 class I, locus A3)
- RT1-Da (RT1 class II, locus Da)
- RT1-Cl (RT1 class Ib, locus Cl)
- RT1-DOb (RT1 class II, locus DOb)
- RT1-CE5 (RT1 class I, locus CE5)
- RT1-CE15 (RT1 class I, locus CE15)
- RT1-CE16 (RT1 class I, locus CE16)
- RT1-Ha (RT1 class II, locus Ha)
- RT1-B (RT1 class II, locus B)
- RT1-O1l1 (RT1 class Ib, locus O1 like 1)
- RT1-S2 (RT1 class Ib, locus S2)

Genes annotated directly: involved in, ISO (8):
- Rab34 (RAB34, member RAS oncogene family)
- Rab6a (RAB6A, member RAS oncogene family)
- Rab27a (RAB27A, member RAS oncogene family)
- Rab4a (RAB4A, member RAS oncogene family)
- Rab3b (RAB3B, member RAS oncogene family)
- Rab35 (RAB35, member RAS oncogene family)
- Rab3c (RAB3C, member RAS oncogene family)
- Rab10 (RAB10, member RAS oncogene family)

Genes annotated directly: acts upstream of or within, ISO (11):
- Psmb9 (proteasome 20S subunit beta 9)
- Gba1 (glucosylceramidase beta 1)
- Psap (prosaposin)
- Relb (RELB proto-oncogene, NF-kB subunit)
- Ext1 (exostosin glycosyltransferase 1)
- Unc93b1 (unc-93B1 regulator of TLR signaling)
- Cd1d1 (CD1d1 molecule)
- Flt3 (Fms related receptor tyrosine kinase 3)
- Ap3d1 (adaptor related protein complex 3 subunit delta 1)
- Ifng (interferon gamma)
- Ap3b1 (adaptor related protein complex 3 subunit beta 1)

Genes annotated directly: acts upstream of or within, ISO | involved in, IEA (5):
- RT1-Ba (RT1 class II, locus Ba)
- RT1-Bb (RT1 class II, locus Bb)
- RT1-DMb (RT1 class II, locus DMb)
- RT1-DOa (RT1 class II, locus DOa)
- RT1-DMa (RT1 class II, locus DMa)

Further genes annotated to more specific terms (53):
LOC134481532, Atg5, Clec4a3, H2-m10.6l, Fcgr3a, Raet1l, Arl8b, Traf6, Fcer1g, Mpeg1, Pdia3, Azgp1, Mfsd6, LOC120093164, Clec4a, LOC100362709, Fcgr1a, Treml4, Abcc1, Tap2, Fcgr2a, Icam1, Fcer2, Ifi30, Slc11a1,
Trex1, Ctss, Tapbp, RT1-M1-5, RT1-M3-1, Fcgr2b, Raet1ll1, Kdm5d, RT1-M6-2, H60al, Mr1, Tap1, Ctse, Rftn1, RT1-M2, Marchf1, Psme2, Lgmn, Marchf8, Tapbpl, Ctsl, Psme1, B2m, Pikfyve, Ide,
RT1-A2, Calr, Washc1
